Organism: Rattus norvegicus
Source: Gene Ontology annotations
Aspect: biological process
Evidence codes: IBA biological aspect of ancestor; IDA direct assay; IEA electronic annotation; ISO sequence orthology; ISS sequence or structural similarity

Genes annotated directly (4):
- Acly: involved in, IDA PMID:18062843; IDA PMID:5820645; IEA; ISO
- Aco1 (aconitase 1): involved in, ISS; IBA; ISO
- Aco2 (aconitase 2): acts upstream of or within, ISO | involved in, IDA PMID:14674759
- Cs: involved in, IDA PMID:818082; IEA

GO term: citrate metabolic process
The chemical reactions and pathways involving citrate, 2-hydroxy-1,2,3-propanetricarboxylate. Citrate is widely distributed in nature and is an important intermediate in the TCA cycle and the glyoxylate cycle.
Identifier: GO:0006101
Synonyms: citrate metabolism
Parent terms: is a tricarboxylic acid metabolic process
